GO term: regulation of endoplasmic reticulum stress-induced intrinsic apoptotic signaling pathway
Species: Gallus gallus
Database: Gene Ontology annotations
Description: Any process that modulates the frequency, rate or extent of an endoplasmic reticulum stress-induced intrinsic apoptotic signaling pathway.
Identifier: GO:1902235
Synonyms: regulation of apoptosis in response to ER stress; regulation of apoptosis triggered by ER stress; regulation of endoplasmic reticulum stress-induced apoptosis; regulation of ER stress-induced apoptosis; regulation of intrinsic apoptotic signaling pathway in response to endoplasmic reticulum stress; regulation of intrinsic apoptotic signaling pathway induced by endoplasmic reticulum stress
Parent terms: is a regulation of response to endoplasmic reticulum stress; is a regulation of intrinsic apoptotic signaling pathway
Regulates: regulates intrinsic apoptotic signaling pathway in response to endoplasmic reticulum stress
Child terms with annotated genes: negative regulation of endoplasmic reticulum stress-induced intrinsic apoptotic signaling pathway (11); positive regulation of endoplasmic reticulum stress-induced intrinsic apoptotic signaling pathway (2); regulation of endoplasmic reticulum stress-induced neuron intrinsic apoptotic signaling pathway (2)
Aspect: biological process
Evidence codes: IBA biological aspect of ancestor; IEA electronic annotation

Genes annotated directly (3):
- EIF2AK3 (eukaryotic translation initiation factor 2 alpha kinase 3): involved in, IEA
- ERP29 (endoplasmic reticulum protein 29): involved in, IBA
- HERPUD1 (homocysteine inducible ER protein with ubiquitin like domain 1): involved in, IEA

Further genes annotated to more specific terms (12):
A0A8V1A7Z6, BCL2L1, CREB3L4, LOC107050103, LRRK2, NCK1, OPA1, PARK2, PARK7, PTPN1, SIRT1, WFS1
